PMC5364060-NIHMS808256-supplement-supp table1.xlsx-EG1 Pathways Up - Genes-Fatty Acid Metabolism
Homo sapiens, Enrichr library Rummagene signatures

Study: PMC5364060
Set type: gene sets mined from supplementary tables of open-access papers
Resource: https://rummagene.com/

Labelled up (57):
ACAA2, ACADM, ACADVL, ACO2, ACSL1, ACSM3, ADIPOR2, ADSL, ALDH3A2, BCKDHB, BLVRA, BMPR1B, BPHL, CA4, CPT1A, CRYZ, CYP1A1, DECR1, DHCR24, DLST, ECH1, ECHS1, ELOVL5, ENO2, ETFDH,
FABP1, FABP2, FMO1, G0S2, GPD2, GRHPR, HADHB, HCCS, HIBCH, HMGCS1, HPGD, HSD17B4, IDH3B, IDH3G, KMT5A, MDH1, MIF, NBN, NSDHL, PCBD1, PDHB, PPARA, RAP1GDS1, RDH11, REEP6,
S100A10, SERINC1, SLC22A5, SMS, SUCLG1, SUCLG2, VNN1
